Organism: Homo sapiens
Source: DSigDB
Evidence: approved drug, PubChem bioassay activity

Targets (6):
- AKT1 (AKT serine/threonine kinase 1)
- CYP3A4 (cytochrome P450 family 3 subfamily A member 4): IC50 1.5211 uM
- HIF1A (hypoxia inducible factor 1 subunit alpha): IC50 0.06 uM
- SLC47A1 (solute carrier family 47 member 1): IC50 1.3 uM
- SLC47A2 (solute carrier family 47 member 2): IC50 8.6 uM
- TOP1 (DNA topoisomerase I): IC50 0.05 uM; EC50 0.054 uM; EC50 0.0713 uM; IC50 5.25 uM

Compound: topotecan
